# COMMD4

Organism: Homo sapiens
Source: Enrichr library BioPlex 2017
Set type: proteins that physically interact with the named protein or belong to its complex
Resource: http://bioplex.hms.harvard.edu/

Genes (18):
CCDC22, CCDC93, COMMD1, COMMD10, COMMD2, COMMD3, COMMD5, COMMD6, COMMD7, COMMD8, COMMD9, DENND10, E2F6, EXOSC2, TFDP1, VPS26C, VPS29, VPS35L
